# autosomal recessive limb-girdle muscular dystrophy type 2S

Organism: Rattus norvegicus
Source: Rat Genome Database disease ontology annotations
Evidence codes: ISO sequence orthology

An autosomal recessive limb-girdle muscular dystrophy that has material basis in homozygous mutation in the TRAPPC11 gene on chromosome 4q35.

Genes annotated directly (1):
- Trappc11 (trafficking protein particle complex subunit 11): ISO from OMIM; ISO from ClinVar PMID:23830518

Identifier: DOID:0110287
Synonyms: AUTOSOMAL RECESSIVE LIMB-GIRDLE MUSCULAR DYSTROPHY TYPE R18; LGMD2S; LGMDR18; limb-girdle muscular dystrophy, autosomal recessive 18; limb-girdle muscular dystrophy, type 2S; TRAPPC11-RELATED CONDITION
Parent terms: is a autosomal recessive limb-girdle muscular dystrophy
